Macacine alphaherpesvirus 1: curated Gene Ontology annotations
Source: UniProt-GOA
Evidence codes: ISS sequence or structural similarity

virion membrane (cellular component, GO:0055036)
- gD (Envelope glycoprotein D): located in, ISS
